Organism: Homo sapiens
Source: Enrichr library Rummagene kinases
Set type: gene sets mined from supplementary tables of open-access papers
Resource: https://rummagene.com/

Genes (270):
CDH17, HNF1B, KCNK1, NSG1, CPA6, CLDN3, PNMA8A, FBN2, TFF2, MMP3, CCL20, CRLF2, RASGRP4, CSRNP3, CRYM, RSPH14, CFAP20DC, TRIM15, IL1B, ZNF208, IGLL1, SLC12A8, HLF, CYP2C19, UTS2B,
KLHL14, RPS6KA6, PSORS1C2, SPINK1, PHOX2B, GABRG3, MSGN1, STXBP6, CST6, CPA2, PAX2, CFHR1, YBX2, CXCL5, CR1, PRDM13, ADPRHL1, CRB3, HCAR2, KIR3DS1, BOLA2, MAB21L1, BMP2, ALOXE3, G0S2,
STC1, EHHADH, CNTNAP1, CLDN16, GKN2, KIR2DS3, MUCL3, CFAP57, FCRLB, NR5A1, CCL21, ZNF107, KCNK10, CXCL6, ZNF729, ART3, GKN1, ENTHD1, GABRB2, PAPPA, CDHR3, USP44, ADGRG2, ZNF91, UMODL1,
MOG, KRT14, IGSF10, GJB5, CADPS, TNFRSF8, PPP1R2B, NIBAN3, NYAP2, ADTRP, BTBD16, KIR2DL2, NEURL1, CNNM1, VSNL1, CYP2C9, ACTN2, ABCG8, KIR2DS2, DPP6, COL10A1, ISX, GNAZ, INHBA, RBP2,
NPHS1, SLIT1, PACSIN1, CLDN18, CX3CR1, TREM1, SHC3, KIR2DL5B, CLEC4C, PCDH9, NRG1, TRNP1, EYA4, CXCL1, HEMGN, NXF3, MMP10, FAM216B, KIR2DL5A, KBTBD12, SLC6A3, POU5F1, SHISA3, RAPGEF4, TRPV1,
COL4A3, CYP2C18, NLRP14, KRT7, NOTUM, CECR2, WIF1, GRIA3, WNT9A, ALPK2, CFAP54, SEZ6L, PNPLA3, PLP1, PPP1R2P1, MUC6, CCL17, PARM1, IL23R, OR13A1, PPP1R2, REG4, NGEF, RASL11A, MINDY4,
SERPINB10, CD40LG, TKTL1, KIR3DL3, LZTS1, MAT1A, CLEC4G, MAB21L4, LGALS4, MUC5AC, P2RY14, KIR2DL1, VSIG1, CFAP91, TRPA1, BCAN, CYP39A1, CABLES1, CR1L, CFHR2, KCNJ1, CACNA1E, GPR82, HCAR3, CLDN4,
SDS, GPR55, DNAJC6, PTGDR, KRT80, LGALS7B, FRAS1, MMP8, AICDA, IL13RA2, EFR3B, FRMPD3, PTHLH, TM4SF20, FCAMR, HAP1, SORCS1, CPLX2, OSM, DKKL1, ORM2, ADGRB2, KIR2DL4, IL11, CCDC187,
PTGS2, CSF3, KIR2DS4, DOK7, SYNDIG1, GCNT3, TMPRSS6, NTM, SYT16, PROK2, KIR2DP1, CTSK, FOXJ1, INKA1, GPR25, DCDC2, CCN2, CXCL2, CSF2, PIEZO2, RASL10B, KIR3DL2, CXCL3, SLC4A5, CYB5R2,
TSPAN1, BCAS1, KLHL33, HMX3, ELAVL4, PSCA, SLC5A5, LSAMP, VSIG2, KIR3DL1, WASF3, KIR2DS5, ERAS, APBA2, HAVCR1, EGF, POU5F1B, KIR2DL3, GABBR2, CREG2, FEZ1, TRPV6, ADAMTSL2, CHST8, TSPOAP1,
GFI1B, UPK3A, UCN2, TTLL11, SLC26A9, ZNF99, GRB7, ABCA9, IL22RA2, MYBL1, BOLA2B, KIR2DS1, LGALS7, SIX4, SDR16C5, IGLL5, KIR3DP1, ORM1, STAR, GPX2

Gene set: PMC9005929-CTM2-12-e808-s003.xlsx-Table S9-Supplementary Table S9 RNA-seq Analysis List Of 427 Differentially Expressed Genes From Comparison Of PIM1 Mutant And Wild-Type DLBCL Patients PIM1
Study: PMC9005929
